Organism: Homo sapiens
Source: Harmonizome dataset HMDB Metabolites of Enzymes
Set type: metabolite
Association: protein-metabolite associations by manual literature curation
Measurement: association by literature curation

Genes (34):
- APOA1 (apolipoprotein A1)
- APOA4 (apolipoprotein A4)
- APOA5 (apolipoprotein A5)
- APOB (apolipoprotein B)
- APOC3 (apolipoprotein C3)
- APOE (apolipoprotein E)
- CD36 (CD36 molecule (CD36 blood group))
- CEL (carboxyl ester lipase)
- CES1 (carboxylesterase 1)
- CETP (cholesteryl ester transfer protein)
- CPT1A (carnitine palmitoyltransferase 1A)
- CPT1B (carnitine palmitoyltransferase 1B)
- CPT2 (carnitine palmitoyltransferase 2)
- DGAT1 (diacylglycerol O-acyltransferase 1)
- DGAT2 (diacylglycerol O-acyltransferase 2)
- LIPA (lipase A, lysosomal acid type)
- LIPC (lipase C, hepatic type)
- LIPE (lipase E, hormone sensitive type)
- LIPF (lipase F, gastric type)
- LIPG (lipase G, endothelial type)
- LPL (lipoprotein lipase)
- MGLL (monoglyceride lipase)
- MOGAT1 (monoacylglycerol O-acyltransferase 1)
- MOGAT2 (monoacylglycerol O-acyltransferase 2)
- MOGAT3 (monoacylglycerol O-acyltransferase 3)
- MTTP (microsomal triglyceride transfer protein)
- P4HB (prolyl 4-hydroxylase subunit beta)
- PLB1 (phospholipase B1)
- PNLIP (pancreatic lipase)
- PNLIPRP1 (pancreatic lipase related protein 1)
- PNLIPRP2 (pancreatic lipase related protein 2 (gene/pseudogene))
- PNPLA3 (patatin like domain 3, 1-acylglycerol-3-phosphate O-acyltransferase)
- PNPLA4 (patatin like domain 4, phospholipase and triacylglycerol lipase)
- SLC27A1 (solute carrier family 27 member 1)

Gene list: TG(22:2(13Z,16Z)/18:3(6Z,9Z,12Z)/22:2(13Z,16Z))
Link: http://www.hmdb.ca/metabolites/HMDB54501
